Organism: Homo sapiens
Source: DSigDB
Evidence: ChEMBL activity

Targets (5):
- ALDH1A1 (aldehyde dehydrogenase 1 family member A1): Potency 5011.9 nM
- THPO (thrombopoietin): Potency 3981.1 nM
- TP53 (tumor protein p53): Potency 15848.9 nM
- CYP1A2 (cytochrome P450 family 1 subfamily A member 2): AC50 398.11 nM
- CYP3A4 (cytochrome P450 family 3 subfamily A member 4): AC50 12589.2 nM; Potency 12589.3 nM

Compound: Furoxan
